Organism: Mus musculus
Source: miEAA, Cellular miRNAome Highly expressed mature

microRNAs (10):
- mmu-miR-100-5p
- mmu-let-7f-5p
- mmu-miR-99b-5p
- mmu-miR-92a-3p
- mmu-miR-22-3p
- mmu-miR-221-3p
- mmu-miR-127-3p
- mmu-miR-222-3p
- mmu-miR-191-5p
- mmu-let-7c-5p

microRNA set: Highly expressed in Fibroblast gum fetal
